TG(18:3(6Z,9Z,12Z)/20:5(5Z,8Z,11Z,14Z,17Z)/20:4(5Z,8Z,11Z,14Z))
Homo sapiens, Harmonizome dataset HMDB Metabolites of Enzymes

Link: http://www.hmdb.ca/metabolites/HMDB53212
Set type: metabolite
Association: protein-metabolite associations by manual literature curation
Measurement: association by literature curation

Genes (34):
PNLIPRP1 LIPF MOGAT2 CEL LIPA APOA5 PLB1 CES1 PNLIP SLC27A1 CPT1B LIPG PNPLA3 DGAT1 MOGAT3 PNPLA4 P4HB LIPC LIPE CETP CPT1A APOB CD36 MTTP APOC3
APOA4 CPT2 APOA1 MGLL PNLIPRP2 DGAT2 LPL MOGAT1 APOE
